# regulation of excitatory synapse pruning

Organism: Rattus norvegicus
Source: Gene Ontology annotations
Aspect: biological process
Evidence codes: ISO sequence orthology; ISS sequence or structural similarity

Any process that modulates the frequency, rate or extent of excitatory synapse pruning.

Genes annotated directly (1):
- Kcnk13 (potassium two pore domain channel subfamily K member 13): involved in, ISS; ISO

Identifier: GO:1905810
Parent terms: is a regulation of synapse pruning
Regulates: regulates excitatory synapse pruning
